Organism: Homo sapiens
Source: miEAA, miRTarBase mature

microRNAs (36):
- hsa-miR-6754-3p
- hsa-miR-6837-3p
- hsa-miR-6727-5p
- hsa-miR-500b-3p
- hsa-miR-375-3p
- hsa-miR-1228-3p
- hsa-miR-4704-5p
- hsa-miR-4746-3p
- hsa-miR-513c-3p
- hsa-miR-378a-5p
- hsa-miR-3606-3p
- hsa-miR-6802-3p
- hsa-miR-6833-3p
- hsa-miR-675-5p
- hsa-miR-1200
- hsa-miR-1912-3p
- hsa-miR-548c-3p
- hsa-miR-7110-3p
- hsa-miR-4466
- hsa-miR-7977
- hsa-miR-4427
- hsa-miR-5692a
- hsa-miR-412-3p
- hsa-miR-1236-3p
- hsa-miR-4768-5p
- hsa-miR-513a-3p
- hsa-miR-342-3p
- hsa-miR-3074-5p
- hsa-miR-1295b-5p
- hsa-miR-383-3p
- hsa-miR-6817-3p
- hsa-miR-3140-5p
- hsa-miR-6873-3p
- hsa-miR-6515-3p
- hsa-miR-7152-5p
- hsa-miR-6809-3p

microRNA set: PIP4P2
